Organism: Schizosaccharomyces pombe
Source: PomBase single-locus phenotype annotations

Genes whose perturbation gives this phenotype (3):
- mod5 (Tea1-anchoring protein Mod5): mod5-deltaCaaX (partial_amino_acid_deletion, Not assayed or wild type, microscopy) PMID:12789340; mod5delta (deletion, microscopy) PMID:12789340
- rgf1 (RhoGEF family guanine nucleotide exchange factor Rgf1): rgf1delta (deletion, microscopy) PMID:39509469
- tea4 (tip elongation aberrant protein Tea4): tea4delta (deletion, microscopy) PMID:15809031

Phenotype: decreased maintenance of protein location in cell cortex of cell tip
A cell phenotype observed in the vegetative growth phase of the life cycle in which a protein is localized to one or both cell tip(s), but remains there for a shorter time than normal.
Identifier: FYPO:0007450
Synonyms: decreased maintenance of protein location in cell cortex of cell tip during vegetative growth; reduced maintenance of protein location in cell cortex of cell tip
Parent terms: is a abnormal maintenance of protein location at cell tip during vegetative growth
